Gene set: mylip
Species: Homo sapiens
Database: Harmonizome dataset GeneRIF Biological Term Annotations
Description: myosin regulatory light chain interacting protein. The ERM protein family members ezrin, radixin, and moesin are cytoskeletal effector proteins linking actin to membrane-bound proteins at the cell surface. Myosin regulatory light chain interacting protein (MYLIP) is a novel ERM-like protein that interacts with myosin regulatory light chain and inhibits neurite outgrowth. [provided by RefSeq, Jul 2008] (NCBI Entrez Gene Database, 29116)
Set type: biological term
Association: gene-biological term associations from literature-supported statements describing functions of genes
Measurement: association by literature curation

Genes (2):
LDLR, MYLIP
